Gene set: ZBTB16 (human)
Species: Homo sapiens
Database: Enrichr library TRANSFAC and JASPAR PWMs
Set type: genes with a predicted binding motif of a transcription factor near the promoter
Resource: http://jaspar.genereg.net/html/DOWNLOAD/

Genes (1571):
SLC37A4, POGK, DYNLL2, P2RX3, TMEM41A, PHTF2, TAFAZZIN, MFAP4, FARSB, ANO6, RGS21, MUC20, KCTD17, LIMCH1, DCAF8L2, PCDHGA2, MAGEB2, NRIP2, MMP9, CHST9, IFT56, PNMA1, OPRPN, ARMH4, PF4,
SHISAL2B, KIR2DS3, C10orf53, FGF1, RER1, NT5E, PEX16, ETFRF1, DCAF4L1, CPEB3, RNF186, TMEM43, ATL2, MRPS35, MARCHF6, SPRR2D, NKRF, DTNB, MTCP1, KCNN3, MINPP1, TEKT2, ARHGAP44, UBA6, COP1,
AFF2, GLIPR2, ZC3H13, BID, MID1IP1, ZNF334, FADD, CAMKK1, STK4, ALG9, CHURC1, IL34, CD79A, BMERB1, SH3D19, FOXP3, RALYL, EHBP1, FAM151B, ENTREP1, RASGRP3, BTN3A1, ZNF703, FHL5, AMELY,
ADRA1D, RBM3, LAMB3, SMTNL1, DNAI7, OCIAD1, ZBTB8A, ELL2, ACTRT1, GRIA4, KLRD1, ANKRD28, TC2N, LMNB1, CCDC73, MCM3, UBE2R2, SSR2, LRRCC1, PRR27, COMMD10, CELF1, NGLY1, DYDC2, ZNF101,
MUC15, B9D1, COMMD3, ZNF146, EFHD1, LRRC37A, FAM120B, CALD1, ESR1, SPTY2D1, PRDM7, RPA3, GALNTL6, MYO3B, CCL5, KIF25, VPS16, PDLIM5, PEX2, CCDC69, PPIAL4A, DNAI3, ARRDC4, PUDP, UGT2A1,
ZBTB20, PITPNC1, TCEAL4, PIH1D2, NUP133, ZNF606, COPS2, ATF7IP2, QRICH1, CCL18, SPAG16, ACAD10, NRDC, KCNJ10, EGLN3, PPM1B, ACYP1, IDH3B, STAG2, FAM3C, PDCD6IP, CUX2, IHO1, IFNG, HIPK3,
HLA-B, SRSF8, AVPR1A, CT45A6, BCKDK, ZNF488, ELAVL4, LCE2A, TMEM132A, BIVM-ERCC5, TTC9, TBC1D3B, CARD8, DYNLT3, FZD3, DYRK3, CCT4, PPIAL4F, CYP24A1, PANK1, PBRM1, PPT1, H4C14, IDI2, SMAP2,
PPID, ST6GAL1, BPGM, GCNT7, ACYP2, DNAH8, DCK, DERA, KRTAP2-4, NTPCR, MYO7B, CDH13, AKR1C1, HS3ST3A1, WDR27, LOC100130932, SPATA45, MAGEL2, DENND6A, C7, BIRC5, ARHGEF33, GPM6A, CDH12, OXGR1,
NOVA1, UBQLN1, AURKA, PCBD1, GJA3, GPR88, CMC4, CD68, CIBAR1, SLC30A5, CHGB, GTF3C3, AMER2, LACTB2, NUDT2, RFC4, MTRNR2L8, RTN2, TARDBP, SLC22A1, KPNA2, VAMP4, UBE3A, MGAT2, TMCO5A,
PLS1, KCNE4, INTS10, FYB1, AOPEP, KCNH5, KPNB1, EML4, FRMD8, L2HGDH, FCAMR, RSRC2, NEK7, WASF1, RBM17, CD9, NRP2, ZBED8L, NACA2, TMEM147, FAM13C, SLC10A6, FSTL5, TOPORS, ZNF454,
NEK10, GLS2, ZNF189, NANOGNB, STAU2, XKR9, ZNF507, NEDD1, NRCAM, SLC2A13, DDX60, CLVS2, STPG4, CEP78, ZIM2, RPL23, CLDN23, NDUFA10, FBXO7, CRLF3, REL, PGM1, LEF1, PAPPA2, MIR1915HG,
IL18, NKTR, SAMD9, PPFIBP2, SLC12A5, NAALADL2, DNAJC28, SLC25A26, PCDHA6, RPGR, CLPSL1, DTX2, PGR, ETS1, SMARCC1, KRT86, ECHDC1, PLCH1, NUFIP2, MSTN, SPATA19, MSH6, KITLG, TMED1, RCN2,
CLEC2D, KRT84, AGMO, GARIN1A, TOM1L2, SLC13A3, CDC27, GNG5, LNP1, SNAP23, SLC35B3, WFDC1, SLC1A4, KCTD7, COIL, PLD3, HMOX2, METTL22, GABRA5, RNF10, LPCAT4, LAG3, DSG3, FXYD2, TNFSF14,
MS4A4A, BTBD9, FBXO10, CDHR1, TLE6, RAB28, GJA4, KPNA5, OXTR, TMC5, ABITRAM, TXLNGY, NPC2, NAT1, AGBL5, FBXO48, HOPX, CLEC2A, PSMG4, PTGR1, PDZRN4, GRIA1, ADAM28, PARP4, ACSL5,
SGO2, FMR1, SMARCAL1, SIGLEC6, LAMA1, CLSPN, PAM, SLC25A5, MTX3, RARS1, CRIPTO, KBTBD3, ST6GAL2, FAM120A, EMC7, ZNF425, TUSC3, PLAC8, MOV10, MUC7, ZNF138, ST14, DCLK3, PEX1, IL20RA,
TAP2, PLCE1, ZNF577, PRDM9, UGT8, USP28, TAT, KLLN, CNKSR2, SLAMF6, KRT6B, CRISP2, FMOD, MEF2A, MOB4, WWTR1, IL6ST, SREK1IP1, BACE1, EPCIP, DMXL2, PPEF1, TTLL7, CHAMP1, UBE2T,
PNISR, PATJ, PCDHA11, DNAJC12, C11orf71, KRT13, OR52D1, TTLL11, TEFM, KLHL32, POMZP3, JUP, TCF7, PTCH2, MZF1, NOC3L, CHORDC1, MS4A7, PRKCQ, ZZZ3, DHFR2, CLLU1, WDR49, CD59, RAB11A,
RAB14, CAPN11, FAM221A, TARP, COL13A1, PWWP3B, CDKN3, TNFRSF21, KBTBD4, USP6, RAB11B, ARL13A, CYP2S1, SCN8A, LUC7L2, EXO1, THAP3, TMEM59, RNF148, LOC221710, LSM1, KLRC2, ZBTB21, TTC1, RPL39L,
MSI2, KCTD9, SLC26A11, APBB1, MAEA, HNRNPA1L2, BRI3, C11orf52, SDE2, TINAG, NAV2, RSPH9, ROCK2, SERAC1, CLEC14A, CD55, DDX3Y, HPS3, ETV4, ACKR2, NSDHL, GCDH, SUV39H1, GPX1, UGDH,
TUBAL3, MTRNR2L7, ZW10, GCSAM, FAF1, SCMH1, PRR5, PHACTR4, DIS3, GEN1, SYN2, ARHGAP22, A2M, APBB1IP, PRKAA1, SH2D4B, GYS2, AZGP1, TMLHE, SLC2A9, CNPY2, TNPO2, RAD50, TERF1, ASPH,
MYH7B, TSPAN19, DEPDC5, ZKSCAN3, PLXDC2, CLK2, PPP4R3B, TULP4, HAUS4, SLC5A9, BMX, OR10W1, NKIRAS1, CCT7, JHY, BTBD7, GEMIN8, GET4, SNTN, TGFB2, FSCB, CRHR2, SHFL, ASB14, GFM2,
BDH2, ARMC9, EFEMP1, EPB41L4A, ITIH6, GLP1R, CDHR2, TCEAL9, CETP, ACTN1, ZNF236, ZBBX, MRPL39, PPP1R1B, CLDND1, HTR7, MAGEB3, EIF3M, BRCC3, SCRIB, ARHGEF12, NNAT, GIMAP1, SCRN2, CFAP46,
AVIL, SMARCA1, LUZP1, EYA1, CUTC, CNTRL, SH3BGRL2, ASIC3, HS6ST3, BANK1, ZNF367, FSHB, ZNF256, TCOF1, CCNJ, WDR26, NDUFAF2, CHN2, APLP1, DNAJC21, WDR33, FAM193A, FHAD1, RPL36, SPINK7,
TIMP1, CHTOP, TMED7, WTAP, LARS1, ZNF705D, ZFP2, SELENOS, RNF25, AFAP1L1, UBE2O, CSMD1, C3orf36, TMPRSS11BNL, PPP3R1, SMARCA2, NDUFC1, NBAS, CASP8, VWA5A, F2RL2, RALGPS1, SLC35A1, NMNAT2, USP6NL,
PRPF40B, ONECUT2, NUP43, FGF7, TUBG2, DUXA, ZNF26, AP2S1, LPAR2, PDGFD, RANBP3L, RPL36A, PRDM2, C14ORF181, EI24, ORC1, PLBD2, FOXE3, SLC39A6, TRAF1, NLRC4, SCFD1, CHRNA9, MINDY4, PTPN3,
MCMDC2, AQP8, FDX1, PLEKHG4B, SCAMP4, DUSP19, SORBS1, TIMM8A, YARS2, SLC2A1, KRT16, CTNNA3, CD163L1, STIL, COG8, MYF5, NR2C2, GARRE1, SF3B5, CREM, ZNF84, PARP15, GOLGA6L6, MYL1, PUM3,
MICOS10, GCSAML, ARHGAP25, SIRT3, IMPG2, PGBDF, IFI44, TBC1D3F, ZNF415, PABPC1L2B, CST2, SUPT3H, DENND2C, VAMP3, TCTN1, CLCA4, AMELX, OXR1, SPHAR, NCK1, TMEM179B, LGALS8, CCNA2, DUS3L, RANBP9,
TMEM267, PDCD2L, GPRC6A, C1ORF15-NBL1, MRPL42, LSM10, COMMD3-BMI1, HMOX1, CNIH1, TRIM27, GHRL, PIGV, TRIM43, SEM1, ARHGEF25, RBP7, SCHIP1, SEC22C, ZNF337, ERAL1, PRKACG, GLMN, XDH, SLC14A2, EIF3F,
TRAT1, SLCO2B1, TRMT10A, TBC1D3H, ELAVL2, ADAMTSL5, SOWAHC, ZNF182, TMED2, FOXB1, HIPK4, GCN1, NSG2, LDLRAD3, C1GALT1, SMARCC2, PPP1R12A, MID1, SYTL2, RRAGB, PGGT1B, STRBP, PFN2, MTFR1, DNAJC25,
SKP2, TLK1, HJV, OTOA, TCTN2, LRRC37B, MYH13, DTNBP1, MFHAS1, SLC18A1, VPS29, LY9, PREPL, COPA, FCRLB, TAF5L, NSMCE3, HDGF, PALLD, HEATR5A, UGT1A9, PSAT1, MVB12A, KCNAB1, ANKRD22,
GRB10, ZNF780B, FAM216B, CLIP4, GINS3, COL9A1, MMRN1, HSF5, CREBL2, NDUFB7, HENMT1, LEO1, CIMAP3, ASAH1, METTL15, GINS1, CTDSP2, CSDE1, EHMT2, GABPA, MROH8, SNRNP40, RPRD1A, EDC3, RAI2,
IP6K2, RYR2, ANKRD34C, ASTN1, NOMO1, ALKBH1, CLDN22, PLEKHG4, NACA, IL12B, CNKSR3, PTBP3, ME3, ARSJ, TBC1D8B, MIA2, EPYC, TGIF2LX, IFNB1, KIR2DS4, TMEM233, CSPG5, FOXR2, PRDM1, ACTR10,
SRPRB, PTPN21, NUF2, STARD10, SLC7A14, OCM, ALAS2, MIER1, ESAM, CARS2, FGF8, IST1, SLC7A3, TAS2R38, EXD2, UBIAD1, ZFP82, RELT, TNPO1, GC, MAP2, ZNF705A, PPIAL4G, CSN1S1, KLHDC1,
CAPN13, MMADHC, TBC1D3, POMT1, TNFSF11, TPBG, TRIM44, ZSWIM5, MAGEC2, NKAP, NDUFA12, APOA4, ZBTB3, PCOTH, ABLIM1, CACNB2, CFAP47, TRIM29, FCHO1, TNMD, CEP128, TBC1D3C, DPP8, KIR2DL1, VGLL4,
ZFP57, NFKB1, PHACTR2, RFX5, MXD3, TBC1D14, MS4A6E, CSNK2A1, MFAP3, FMO5, CLASP2, KIF4B, HMGCLL1, KRTAP12-1, KRTAP19-8, MRPS30, FUBP3, RNF125, LOC100293516, OR6A2, UPP2, TAS2R5, VCX, SPNS3, CYP2B6,
SHOC2, PLA2G5, BEND7, FGF12, SLC38A9, PSIP1, RPRD1B, NRIP1, TMEM165, ABHD1, ZNF716, CYBC1, SLC6A15, GRIN3A, TXNDC8, C11orf87, NUP58, FAM216A, LMNTD1, ZBTB26, C10orf90, STK32A, ABHD17C, TMEM39A, HDAC9,
ANK3, VSTM2A, MRPL43, SLC35H1, SLC7A6OS, CHSY1, ENOPH1, UCKL1, XKRYP7, TNNI3K, KRTAP4-5, CC2D1B, JCAD, LRP8, ATP6AP1, PCDH11Y, PRELID2, XPO5, PCDH8, DHX35, SULT6B1, GABBR1, SLC6A17, AMPD1, DLG2,
PPHLN1, GPR34, FBXO45, ASPRV1, ACTA1, WASHC1, ZRANB1, GRSF1, SUMF2, OR52B4, DIXDC1, SLC38A11, CEP41, SLC28A2, RASSF5, RIC8B, PLSCR3, GMFG, LMAN1, AMPD3, ATP5MGL, BORCS7, TDO2, RPS27L, SHTN1,
WARS2, WDR93, PPIAL4D, PI3, LTK, SP110, OXCT1, UGP2, MLIP, NOSTRIN, EEF1AKMT1, NCOA3, UBL3, NEIL3, DNAJB4, MALT1, RELL2, LARS2, ETNK1, SPART, WFDC8, EGF, FRMD6, ITIH1, TUT7,
TNRC6B, ZDHHC11, FABP3, NUDT13, NONO, RGPD6, REP15, FLT3, KLF6, H1-1, LRRC8A, TEAD1, SLX4, CENPE, GRM3, TMX1, EIF4EBP3, THAP4, GABRA3, NUP160, OSBPL1A, SMARCAD1, SHKBP1, FAM241A, NIN,
CDK4, ATP1A4, TM4SF19, C1orf35, CIMAP1B, TNPO3, MS4A8, DCTPP1, CD300LD, QTMAN, ART5, CELA2A, TRIM23, TRAPPC1, GOPC, ZNF33B, MUC13, ANKRD44, SEC13, LATS1, MRPL27, RIPOR2, TSR2, TIMP4, PHF20L1,
CAMLG, TARS3, CALHM1, CAB39L, ZNF682, PIK3CA, PDE6D, PEX12, MRPS9, TIGD7, USO1, NHERF2, TSLIG3C, P4HA1, KDELR2, POLR3D, SLC25A24, AKR1A1, CALML4, SORBS2, G2E3, JMJD1C, SINHCAF, MTRNR2L3, DNMT1,
MOCS2, CPT2, ASB1, BSPRY, GOLGA5, ASB7, BLOC1S4, C2CD4D, DBNDD2, GSAP, CD200R1L, UBE2Q1, BUB3, DTHD1, ABCC5, FAM9A, ORAI3, LRRC17, PDIA6, ZFP42, MORN2, NGFR, A4GNT, NFYA, ZNF669,
CYP11A1, ZNF548, CLLU1-AS1, TOMM20L, HTR4, AP2B1, GOLGA6L1, GPX5, MEIOB, PHF8, ARHGAP28, ADAR, MED28, MTMR2, SNX19, IFT52, MCTP2, GPX6, TMEM80, OR51E2, ADAM22, PPEF2, HMGCL, NXPE1, TJP1,
SVOP, PMP2, UBE2G2, PPP1R11, EID3, CCDC116, LRRC2, RASAL2, MTRNR2L6, EIF4G1, PFN4, BRWD1, ALG11, STON1-GTF2A1L, COL11A2, COL8A1, CACHD1, JUN, PRKRIP1, BTG4, CCNB3, RBP3, FAR2, SLC4A4, DAOA,
CCK, VASH2, SPTLC1, BTBD10, FABP4, PDE1C, TRIM39-RPP21, BIRC2, XPO1, GAS2, ATP5PF, GRIA2, GRAMD1C, UCK2, ZNF473, KLRC3, TUBA3C, EVA1C, TSGA10, GMNC, QNG1, PPARGC1A, RPL36A-HNRNPH2, ZNF786, OR2B2,
RNF113A, MED19, FAM204A, HMGXB3, MBNL3, TMEM164, RELN, EFNB2, IPO8, THYN1, PEX7, POLR3F, PRXL2B, FDPS, FABP6, DDHD1, ACVR1C, PLPPR4, TAF12, BLM, PLEKHA7, PGBD3, RNASE2, RAD51B, DCAKD,
CLPTM1, NOMO2, FRAT2, TSLIG3B, KRTAP26-1, NAPG, CCDC102B, EVI2B, GPAM, TMEM154, ARHGAP39, CC2D2A, TRIM66, ZNF8, PPFIA2, ATF7, SPECC1, CDK20, UROD, PAAF1, TM9SF4, ATF3, WDR74, GPR52, NME5,
SIAE, ADAT3, NUDT15, MRPS15, NOMO3, VAC14, DNAJC5B, SCARB2, LARP7, OPA1, DIAPH2, HLA-C, ZFPM2, ITPR1, MAST1, DLG3, KAT8, ITPR2, CEP170, PJA2, DUSP28, RPS6, ZMYND11, BRDT, CCR5,
EXOG, MAGEA9, G6PC1, TSPOAP1, SPARCL1, GPRASP3, NCKAP1, PAK1IP1, TMEM167A, CAPN3, CENPB, VCY1B, RPL38, LHX9, EPHX4, RTN4IP1, SAMD7, LPAR4, CIAO2A, HLTF, EIF3B, CPSF7, EFL1, SLC2A6, WDR5,
COX7A2, SH3BP5, DCTN1, ATR, NCOA4, TEX13B, HSPE1-MOBKL3, ORC4, FAM193B, IGF1, PGBD1, SUSD6, MCM9, NCOA1, TMPRSS5, LAIR2, EZH2, OR10J1, ZNF695, KIR3DS1, SLC35A3, GPX8, KIF2A, SLC37A3, PARVG,
RPRD2, PRKAG2, SYP, LDOC1, SDHC, CEACAM20, REEP3, NR3C1, OTX2, DNAJC25-GNG10, GLDC, LETM1, WDR35, SLC17A3, MEMO1, CYP21A2, MED4, BLCAP, IFT57, ST6GALNAC3, DNTT, HMGCS1, MRAP, SUPV3L1, MRPL47,
MAPT, RYR1, WDR5B, PLPP5, ABCG1, LMO4, IL1RAPL1, SLC28A3, ZNF740, CXorf66, P2RY14, CNEP1R1, SRPX2, AGPAT3, SLC13A4, PBDC1, NCSTN, DSTYK, TFDP3, DUSP15, ROBO3, TSPYL1, FLJ22184, TRPA1, BRAP,
H4C13, HSFY1, TFEC, CLDN10, CARD18, SH3KBP1, GDAP1L1, RSRP1, PEAR1, DNASE2, LBX2, MARCHF8, LDHD, IL36RN, TMOD1, ATP7B, KDM4A, MXRA7, KRTAP5-5, BCL2L13, TRAPPC11, RBFOX1, PRRT3, INO80B, MGAT4C,
BLTP2, TIMMDC1, ZMYM2, RIMS3, CALB1, FBXO11, DNASE1L1, XKRY, TDRD5, NUTM2G, MLC1, PDE6B, UBA1, TSBP1, APRG1, PICALM, PNMA8A, ATXN2L, TXNL1, CHRDL1, PSMD5, SCIN, BLOC1S5, ADAM32, AEBP2,
TRPC5, MMP20, MBOAT4, CADPS2, CD1A, PROSER1, ALPK2, FCF1, WDR47, OLFML1, VPS41, RGS12, CLASP1, CRTAP, SLC9B1, MANSC1, INO80D, ZNF493, LRRC10B, TBXAS1, LRGUK, C1orf94, ZBTB44, TBC1D3G, ZBTB39,
SACK1B, IGHMBP2, ATG13, FJX1, CLOCK, HPS1, RALGAPA1, KRT81, TRABD2A, CD276, FOLH1B, SCAF8, MYCBP2, NAA20, ZBED11, SAMD12, NTAQ1, BTN2A1, BMPR2, BCCIP, FAABTP, TBL1X, TBC1D21, NDUFB11, HAPLN4,
ASXL1, LOC389493, GKN1, COASY, HIKESHI, NUP188, AFF3, ACVR2A, HPSE, REG1A, ZNF644, XK, TAF6, PKN2, SEL1L, RGS1, SUPT6H, WDR19, PAN2, DMAC2L, DNAJB7, SIAH2, ARHGAP32, MATN3, MB,
ECT2, ACVR1B, RFESD, MAT2A, ZNF219, SPATA31E1, CAPG, MPDZ, CDKAL1, ALG1, PRG4, TTC23L, PIP4P2, RERG, HTATIP2, OLA1, KIR3DL1, CDK1, ZNF527, SLC16A2, GLB1, DSG1, TPR, CCDC112, TASOR2,
HFE, PRKAB1, ETV1, MRPL12, SFMBT1, DAB2, SLFN12, TGIF2LY, RC3H1, ADAMTS6, SNRNP48, TMEM234, HEPHL1, RIF1, RSPH4A, SNX1, KRTAP24-1, PNRC1, BIN1, FAM120AOS, ATP5MJ, RAB32, YBX3, SYCP3, HEPH,
RGS16, ZPLD1, MFF, HINT1, TRAM1, ARFIP1, TSPAN6, LIPF, LINC03040, CGGBP1, UBA5, NSD2, TMEM134, ZNF772, ZXDC, C12orf57, NUP85, SCN3A, CENPF, GLRX, ZFR, DDX18, TJP2, SOX5, ZNF41,
FAM20A, VCY, GLIPR1L1, TBXA2R, KIR2DS2, FPR1, ZNF622, MTRNR2L10, PCK1, DCTN6, CYP4F11, CALR3, CD8A, CGRRF1, MPZL3, SLC25A46, RRAGD, ANGPTL7, CD300LD-AS1, FAM133A, DPP9, MMP1, SECISBP2L, RTN3, LOC730755,
RCAN1, A4GALT, DHX40, IGLL1, MAPRE2, ATP11C, FANCB, TLR4, LOC100132396, BTD, PCDH11X, CDR1, SYBU, ZNF225, MCF2, MEFV, CYP8B1, JADE3, ADSS2, TAF1L, NGRN
